microRNA set: STAT2
Species: Homo sapiens
Database: miEAA, miRTarBase mature

microRNAs (60):
hsa-let-7a-5p hsa-let-7b-5p hsa-let-7c-5p hsa-let-7d-5p hsa-let-7e-5p hsa-let-7f-5p hsa-let-7g-5p hsa-let-7i-5p hsa-miR-1228-3p hsa-miR-125a-5p hsa-miR-1295b-5p hsa-miR-1912-3p hsa-miR-202-3p hsa-miR-221-5p hsa-miR-25-3p hsa-miR-25-5p hsa-miR-3130-5p hsa-miR-3190-5p hsa-miR-32-5p hsa-miR-335-5p hsa-miR-3613-3p hsa-miR-363-3p hsa-miR-367-3p hsa-miR-371a-5p hsa-miR-371b-5p
hsa-miR-372-5p hsa-miR-373-5p hsa-miR-377-5p hsa-miR-3926 hsa-miR-3929 hsa-miR-4266 hsa-miR-4325 hsa-miR-4458 hsa-miR-4478 hsa-miR-4482-5p hsa-miR-4500 hsa-miR-4537 hsa-miR-455-3p hsa-miR-4668-3p hsa-miR-4695-5p hsa-miR-4779 hsa-miR-485-5p hsa-miR-548c-3p hsa-miR-548s hsa-miR-6086 hsa-miR-616-5p hsa-miR-6499-3p hsa-miR-6516-5p hsa-miR-658 hsa-miR-665
hsa-miR-6840-3p hsa-miR-6884-5p hsa-miR-6894-5p hsa-miR-7160-5p hsa-miR-7162-3p hsa-miR-7703 hsa-miR-8073 hsa-miR-92a-3p hsa-miR-92b-3p hsa-miR-98-5p
